Organism: Homo sapiens
Source: Harmonizome dataset Kinase Library Serine Threonine Kinome Atlas
Set type: kinase
Association: substrate-kinase associations from high-thorughput phosphoproteomics data
Measurement: protein phosphorylation by PSPA

Genes (100):
- TJP2 (tight junction protein 2)
- TMF1 (TATA element modulatory factor 1)
- SART1 (spliceosome associated factor 1, recruiter of U4/U6.U5 tri-snRNP)
- PDIA4 (protein disulfide isomerase family A member 4)
- TOR4A (torsin family 4 member A)
- SACK1H (scaffolding CK1 anchoring protein H)
- NFE2L2 (NFE2 like bZIP transcription factor 2)
- SRC (SRC proto-oncogene, non-receptor tyrosine kinase)
- MECP2 (methyl-CpG binding protein 2)
- RPS14 (ribosomal protein S14)
- TUBA3E (tubulin alpha 3e)
- LMO7 (LIM domain 7)
- AP1M1 (adaptor related protein complex 1 subunit mu 1)
- PQBP1 (polyglutamine binding protein 1)
- KAT7 (lysine acetyltransferase 7)
- KIF20A (kinesin family member 20A)
- EPS8 (EGFR pathway substrate 8, signaling adaptor)
- TRAT1 (T cell receptor associated transmembrane adaptor 1)
- RET (ret proto-oncogene)
- MRE11 (MRE11 double strand break repair nuclease)
- VRK2 (VRK serine/threonine kinase 2)
- GIMAP8 (GTPase, IMAP family member 8)
- CCT3 (chaperonin containing TCP1 subunit 3)
- TTN (titin)
- TUBA3D (tubulin alpha 3d)
- AP2M1 (adaptor related protein complex 2 subunit mu 1)
- TAF15 (TATA-box binding protein associated factor 15)
- TNIK (TRAF2 and NCK interacting kinase)
- RLIM (ring finger protein, LIM domain interacting)
- SEC62 (SEC62 preprotein translocation factor)
- MYH6 (myosin heavy chain 6)
- MYH7 (myosin heavy chain 7)
- CEP170B (centrosomal protein 170B)
- GORAB (golgin, RAB6 interacting)
- YIPF5 (Yip1 domain family member 5)
- SUDS3 (SIN3A corepressor complex component SDS3)
- INSIG2 (insulin induced gene 2)
- MYO18A (myosin XVIIIA)
- SFPQ (splicing factor proline and glutamine rich)
- COL1A1 (collagen type I alpha 1 chain)
- CERT1 (ceramide transporter 1)
- HSP90AB1 (heat shock protein 90 alpha family class B member 1)
- GRB2 (growth factor receptor bound protein 2)
- PHKA1 (phosphorylase kinase regulatory subunit alpha 1)
- MOB3A (MOB kinase activator 3A)
- PHLDB2 (pleckstrin homology like domain family B member 2)
- BCKDHA (branched chain keto acid dehydrogenase E1 subunit alpha)
- CHEK2 (checkpoint kinase 2)
- FRK (fyn related Src family tyrosine kinase)
- C3AR1 (complement C3a receptor 1)
- FKBP15 (FKBP prolyl isomerase family member 15)
- TGFB1I1 (transforming growth factor beta 1 induced transcript 1)
- DSP (desmoplakin)
- FAM219A (family with sequence similarity 219 member A)
- P2RY14 (purinergic receptor P2Y14)
- DOCK10 (dedicator of cytokinesis 10)
- DPM1 (dolichyl-phosphate mannosyltransferase subunit 1, catalytic)
- CDK11B (cyclin dependent kinase 11B)
- KNL1 (kinetochore scaffold 1)
- SV2A (synaptic vesicle glycoprotein 2A)
- SAP30BP (SAP30 binding protein)
- INF2 (inverted formin 2)
- ITGB5 (integrin subunit beta 5)
- TICRR (TOPBP1 interacting checkpoint and replication regulator)
- ATP7A (ATPase copper transporting alpha)
- TUBA1C (tubulin alpha 1c)
- TUBA1B (tubulin alpha 1b)
- TUBA1A (tubulin alpha 1a)
- ANAPC5 (anaphase promoting complex subunit 5)
- TMEM169 (transmembrane protein 169)
- SUPT5H (SPT5 homolog, DSIF elongation factor subunit)
- KLC2 (kinesin light chain 2)
- ZNF513 (zinc finger protein 513)
- INTS12 (integrator complex subunit 12)
- PNP (purine nucleoside phosphorylase)
- CNPY4 (canopy FGF signaling regulator 4)
- KIF14 (kinesin family member 14)
- MED1 (mediator complex subunit 1)
- CTTN (cortactin)
- EIF2S1 (eukaryotic translation initiation factor 2 subunit alpha)
- TOP2B (DNA topoisomerase II beta)
- MINK1 (misshapen like kinase 1)
- CDK12 (cyclin dependent kinase 12)
- PTK2 (protein tyrosine kinase 2)
- INSIG1 (insulin induced gene 1)
- LATS2 (large tumor suppressor kinase 2)
- ZNF407 (zinc finger protein 407)
- BPTF (bromodomain PHD finger transcription factor)
- TGM2 (transglutaminase 2)
- DNAJB12 (DnaJ heat shock protein family (Hsp40) member B12)
- ARHGAP24 (Rho GTPase activating protein 24)
- STAB2 (stabilin 2)
- LMNB1 (lamin B1)
- ARHGEF2 (Rho/Rac guanine nucleotide exchange factor 2)
- UBAP2L (ubiquitin associated protein 2 like)
- KCNJ12 (potassium inwardly rectifying channel subfamily J member 12)
- SMIM1 (small integral membrane protein 1 (Vel blood group))
- PIK3R2 (phosphoinositide-3-kinase regulatory subunit 2)
- PIK3R1 (phosphoinositide-3-kinase regulatory subunit 1)
- LATS1 (large tumor suppressor kinase 1)

Gene set: PERK
eukaryotic translation initiation factor 2-alpha kinase 3. The protein encoded by this gene phosphorylates the alpha subunit of eukaryotic translation-initiation factor 2 (EIF2), leading to its inactivation, and thus to a rapid reduction of translational initiation and repression of global protein synthesis. It is a type I membrane protein located in the endoplasmic reticulum (ER), where it is induced by ER stress caused by malfolded proteins. Mutations in this gene are associated with Wolcott-Rallison syndrome. [provided by RefSeq, Jan 2010] (NCBI Entrez Gene Database, 9451)
